Organism: Danio rerio
Source: Alliance of Genome Resources disease annotations
Evidence codes: IEA electronic annotation; TAS traceable author statement

Associated genes (12):
- aebp2 (AE binding protein 2): implicated via orthology, IEA based on Aebp2 (Mmu)
- edn3b (endothelin 3b): implicated via orthology, IEA based on EDN3 (Hsa)
- ednrba (endothelin receptor type Ba): implicated via orthology, IEA based on EDNRB (Hsa)
- ednrbb (endothelin receptor type Bb): implicated via orthology, IEA based on EDNRB (Hsa)
- kitlga (kit ligand a): implicated via orthology, IEA based on KITLG (Hsa)
- kitlgb (kit ligand b): implicated via orthology, IEA based on KITLG (Hsa)
- mitfa (melanocyte inducing transcription factor a): implicated via orthology, IEA based on MITF (Hsa)
- mitfb (melanocyte inducing transcription factor b): implicated via orthology, IEA based on MITF (Hsa)
- pax3a (paired box 3a): implicated via orthology, IEA based on PAX3 (Hsa)
- pax3b (paired box 3b): implicated via orthology, IEA based on PAX3 (Hsa)
- snai2 (snail family zinc finger 2): implicated via orthology, IEA based on Snai2 (Mmu)
- sox10 (SRY-box transcription factor 10): implicated, TAS (t3) PMID:11684650; TAS (m618) PMID:11684650

Further genes annotated to more specific terms (2):
mpz, smoc1

Disease: Waardenburg syndrome
A syndrome characterized by varying degrees of deafness, minor defects in structures arising from the neural crest and pigmentation anomalies of the hair, the skin and/or the iris of both eyes.
Identifier: DOID:9258
Synonyms: Klein's syndrome; Klein Syndrome; van der Hoeve Halbertsona Waardenburg syndrome; Waardenburg's syndrome; White Forelock (Poliosis) Syndrome with Multiple Congenital Malformations
Parent terms: is a autosomal dominant disease; is a syndrome; is a Multiple Abnormalities
Child terms with annotated genes: ABCD syndrome (2); microphthalmia with limb anomalies (1); PCWH syndrome (2); Waardenburg syndrome type 1 (4); Waardenburg syndrome type 3 (2); Waardenburg Syndrome Type 2 (3); Waardenburg Syndrome Type 4 (4)
